PMC6547541-13059 2019 1713 MOESM2 ESM.xlsx-Clo DN-Unnamed 53
Homo sapiens, Enrichr library Rummagene signatures

Study: PMC6547541
Set type: gene sets mined from supplementary tables of open-access papers
Resource: https://rummagene.com/

Labelled down (16):
ZFHX3, RBPJ, RLIM, SPAG9, TRIM8, ZBTB16, SARS2, SAMHD1, RASL11A, VHL, UBXN8, MTR, SYVN1, SCRIB, SP1, SLC25A30
